PC(16:1(9Z)/18:2(9Z,12Z))
Homo sapiens, Harmonizome dataset HMDB Metabolites of Enzymes

Link: http://www.hmdb.ca/metabolites/HMDB08006
Set type: metabolite
Association: protein-metabolite associations by manual literature curation
Measurement: association by literature curation

Genes (77):
- ABCB4 (ATP binding cassette subfamily B member 4)
- APOA5 (apolipoprotein A5)
- ARFGAP1 (ARF GTPase activating protein 1)
- ATP10A (ATPase phospholipid transporting 10A (putative))
- ATP10B (ATPase phospholipid transporting 10B (putative))
- ATP10D (ATPase phospholipid transporting 10D (putative))
- ATP11A (ATPase phospholipid transporting 11A)
- ATP11B (ATPase phospholipid transporting 11B (putative))
- ATP11C (ATPase phospholipid transporting 11C (ATP11C blood group))
- ATP8A1 (ATPase phospholipid transporting 8A1)
- ATP8A2 (ATPase phospholipid transporting 8A2)
- ATP8B1 (ATPase phospholipid transporting 8B1)
- ATP8B2 (ATPase phospholipid transporting 8B2)
- ATP8B3 (ATPase phospholipid transporting 8B3)
- ATP8B4 (ATPase phospholipid transporting 8B4 (putative))
- ATP9A (ATPase phospholipid transporting 9A)
- BDH1 (3-hydroxybutyrate dehydrogenase 1)
- CEPT1 (choline/ethanolamine phosphotransferase 1)
- CHKA (choline kinase alpha)
- CHPT1 (choline phosphotransferase 1)
- CLC (Charcot-Leyden crystal galectin)
- LCAT (lecithin-cholesterol acyltransferase)
- LPCAT1 (lysophosphatidylcholine acyltransferase 1)
- LPCAT2 (lysophosphatidylcholine acyltransferase 2)
- LPCAT3 (lysophosphatidylcholine acyltransferase 3)
- LRAT (lecithin retinol acyltransferase)
- LYPLA1 (lysophospholipase 1)
- LYPLA2 (lysophospholipase 2)
- MOGAT2 (monoacylglycerol O-acyltransferase 2)
- PCTP (phosphatidylcholine transfer protein)
- PCYT1A (phosphate cytidylyltransferase 1A, choline)
- PCYT1B (phosphate cytidylyltransferase 1B, choline)
- PEBP1 (phosphatidylethanolamine binding protein 1)
- PEBP4 (phosphatidylethanolamine binding protein 4)
- PEMT (phosphatidylethanolamine N-methyltransferase)
- PITPNA (phosphatidylinositol transfer protein alpha)
- PITPNB (phosphatidylinositol transfer protein beta)
- PITPNM1 (phosphatidylinositol transfer protein membrane associated 1)
- PITPNM2 (phosphatidylinositol transfer protein membrane associated 2)
- PITPNM3 (PITPNM family member 3)
- PLA2G10 (phospholipase A2 group X)
- PLA2G12A (phospholipase A2 group XIIA)
- PLA2G12B (phospholipase A2 group XIIB)
- PLA2G15 (phospholipase A2 group XV)
- PLA2G1B (phospholipase A2 group IB)
- PLA2G2A (phospholipase A2 group IIA)
- PLA2G2C (phospholipase A2 group IIC)
- PLA2G2D (phospholipase A2 group IID)
- PLA2G2E (phospholipase A2 group IIE)
- PLA2G2F (phospholipase A2 group IIF)
- PLA2G3 (phospholipase A2 group III)
- PLA2G4A (phospholipase A2 group IVA)
- PLA2G4B (phospholipase A2 group IVB)
- PLA2G4C (phospholipase A2 group IVC)
- PLA2G4D (phospholipase A2 group IVD)
- PLA2G4E (phospholipase A2 group IVE)
- PLA2G4F (phospholipase A2 group IVF)
- PLA2G5 (phospholipase A2 group V)
- PLA2G6 (phospholipase A2 group VI)
- PLB1 (phospholipase B1)
- PLCD3 (phospholipase C delta 3)
- PLD1 (phospholipase D1)
- PLD2 (phospholipase D2)
- PLD3 (phospholipase D family member 3)
- PLD4 (phospholipase D family member 4)
- PLD6 (phospholipase D family member 6)
- PLSCR1 (phospholipid scramblase 1)
- PLSCR2 (phospholipid scramblase 2)
- PLSCR3 (phospholipid scramblase 3)
- PLSCR4 (phospholipid scramblase 4)
- PLSCR5 (phospholipid scramblase family member 5)
- PLTP (phospholipid transfer protein)
- PNPLA6 (patatin like domain 6, lysophospholipase)
- PTDSS1 (phosphatidylserine synthase 1)
- SCGB1A1 (secretoglobin family 1A member 1)
- SGMS1 (sphingomyelin synthase 1)
- SGMS2 (sphingomyelin synthase 2)
